FLAVOKAWAIN B
Homo sapiens, Probes & Drugs

Targets (4):
- ATM (ATM serine/threonine kinase): biochemical pActivity 4.55
- CYP3A4 (cytochrome P450 family 3 subfamily A member 4): biochemical pActivity 4.8
- MAPT (microtubule associated protein tau): biochemical pActivity 4.92
- RORC (RAR related orphan receptor C): biochemical pActivity 4.65
